Organism: Homo sapiens
Source: Harmonizome dataset DISEASES Text-mining Gene-Disease Association Evidence Scores
Set type: disease
Association: gene-disease associations from automated text-mining of biomedical literature
Measurement: association by text-mining

Genes (115):
- ALB (albumin)
- TTR (transthyretin)
- TF (transferrin)
- CSN1S1 (casein alpha s1)
- IGF1 (insulin like growth factor 1)
- LCT (lactase)
- INS (insulin)
- CRP (C-reactive protein)
- GPR148 (G protein-coupled receptor 148)
- CD79A (CD79a molecule)
- LEP (leptin)
- FTL (ferritin light chain)
- FTH1 (ferritin heavy chain 1)
- IDH3B (isocitrate dehydrogenase (NAD(+)) 3 non-catalytic subunit beta)
- GPT2 (glutamic--pyruvic transaminase 2)
- TMPRSS15 (transmembrane serine protease 15)
- HAL (histidine ammonia-lyase)
- ALPG (alkaline phosphatase, germ cell)
- ALPP (alkaline phosphatase, placental)
- ALPL (alkaline phosphatase, biomineralization associated)
- BCHE (butyrylcholinesterase)
- CP (ceruloplasmin)
- CD4 (CD4 molecule)
- GPX5 (glutathione peroxidase 5)
- GPX4 (glutathione peroxidase 4)
- NCR3 (natural cytotoxicity triggering receptor 3)
- GPX1 (glutathione peroxidase 1)
- CCK (cholecystokinin)
- TREH (trehalase)
- IGFBP3 (insulin like growth factor binding protein 3)
- AEN (apoptosis enhancing nuclease)
- FADS2 (fatty acid desaturase 2)
- OR10K2 (olfactory receptor family 10 subfamily K member 2)
- GPT (glutamic--pyruvic transaminase)
- PIGR (polymeric immunoglobulin receptor)
- PPP6R2 (protein phosphatase 6 regulatory subunit 2)
- AHSG (alpha 2-HS glycoprotein)
- IL6 (interleukin 6)
- OR5K1 (olfactory receptor family 5 subfamily K member 1)
- ARSI (arylsulfatase family member I)
- CROCC (ciliary rootlet coiled-coil, rootletin)
- GOT1 (glutamic-oxaloacetic transaminase 1)
- THAP3 (THAP domain containing 3)
- LAP3 (leucine aminopeptidase 3)
- GOT2 (glutamic-oxaloacetic transaminase 2)
- SIAE (sialic acid acetylesterase)
- TNF (tumor necrosis factor)
- PPAN (peter pan homolog)
- IDH3G (isocitrate dehydrogenase (NAD(+)) 3 non-catalytic subunit gamma)
- MBOAT4 (membrane bound ghrelin O-acyltransferase MBOAT4)
- IDH3A (isocitrate dehydrogenase (NAD(+)) 3 catalytic subunit alpha)
- HGS (hepatocyte growth factor-regulated tyrosine kinase substrate)
- IGFBP1 (insulin like growth factor binding protein 1)
- MGAM (maltase-glucoamylase)
- EPGN (epithelial mitogen)
- COQ9 (coenzyme Q9)
- CBR1 (carbonyl reductase 1)
- TCN2 (transcobalamin 2)
- CYGB (cytoglobin)
- SOD2 (superoxide dismutase 2)
- COL14A1 (collagen type XIV alpha 1 chain)
- HP (haptoglobin)
- HPR (haptoglobin-related protein)
- REN (renin)
- IL10 (interleukin 10)
- RBP4 (retinol binding protein 4)
- DPT (dermatopontin)
- SNAP25 (synaptosome associated protein 25)
- GHRL (ghrelin and obestatin prepropeptide)
- GAP43 (growth associated protein 43)
- GGT1 (gamma-glutamyltransferase 1)
- CNDP1 (carnosine dipeptidase 1)
- BLNK (B cell linker)
- FN1 (fibronectin 1)
- APOA1 (apolipoprotein A1)
- C3 (complement C3)
- NGDN (neuroguidin)
- GCG (glucagon)
- MSTN (myostatin)
- PRSS1 (serine protease 1)
- FLAD1 (flavin adenine dinucleotide synthetase 1)
- CAT (catalase)
- BCO1 (beta-carotene oxygenase 1)
- LTA4H (leukotriene A4 hydrolase)
- LPA (lipoprotein(a))
- TCN1 (transcobalamin 1)
- KRT86 (keratin 86)
- GSR (glutathione-disulfide reductase)
- DAND5 (DAN domain BMP antagonist family member 5)
- REG1A (regenerating family member 1 alpha)
- CALM3 (calmodulin 3)
- CALM2 (calmodulin 2)
- NUTM1 (NUT midline carcinoma family member 1)
- CALM1 (calmodulin 1)
- PIGF (phosphatidylinositol glycan anchor biosynthesis class F)
- PAH (phenylalanine hydroxylase)
- PCSK7 (proprotein convertase subtilisin/kexin type 7)
- NDP (norrin cystine knot growth factor NDP)
- PC (pyruvate carboxylase)
- GLO1 (glyoxalase I)
- GPX3 (glutathione peroxidase 3)
- HPD (4-hydroxyphenylpyruvate dioxygenase)
- NDUFS2 (NADH:ubiquinone oxidoreductase core subunit S2)
- GUSB (glucuronidase beta)
- CYP1A2 (cytochrome P450 family 1 subfamily A member 2)
- GSS (glutathione synthetase)
- SDC2 (syndecan 2)
- CHRFAM7A (CHRNA7 (exons 5-10) and FAM7A (exons A-E) fusion)
- BGLAP (bone gamma-carboxyglutamate protein)
- COG2 (component of oligomeric golgi complex 2)
- EPB41 (erythrocyte membrane protein band 4.1)
- SERPINA6 (serpin family A member 6)
- SDC1 (syndecan 1)
- GH1 (growth hormone 1)
- LPL (lipoprotein lipase)

Gene list: protein-energy malnutrition
